Organism: Mus musculus
Source: Gene Ontology annotations
Aspect: biological process
Evidence codes: TAS traceable author statement

Genes annotated directly (1):
- Banf1 (BAF nuclear assembly factor 1): acts upstream of or within, TAS PMID:11591818

GO term: establishment of integrated proviral latency
A process by which the virus integrates into the host genome and establishes as a stable provirus or prophage.
Identifier: GO:0075713
Synonyms: prophage integration; provirus integration
Parent terms: is a establishment of viral latency
